Proteasome
Saccharomyces cerevisiae, YeastEnrichr library KEGG 2019

Set type: genes taking part in a curated pathway

Genes (35):
- RPN13 (proteasome regulatory particle lid subunit RPN13)
- PRE9 (proteasome core particle subunit alpha 3)
- PRE2 (proteasome core particle subunit beta 5)
- RPT3 (proteasome regulatory particle base subunit RPT3)
- PRE10 (proteasome core particle subunit alpha 7)
- PRE4 (proteasome core particle subunit beta 7)
- UMP1 (Ump1p)
- SEM1 (proteasome regulatory particle lid subunit SEM1)
- RPN5 (proteasome regulatory particle lid subunit RPN5)
- PRE7 (proteasome core particle subunit beta 6)
- RPT5 (proteasome regulatory particle base subunit RPT5)
- PRE5 (proteasome core particle subunit alpha 6)
- PRE3 (proteasome core particle subunit beta 1)
- SCL1 (proteasome core particle subunit alpha 1)
- RPN8 (proteasome regulatory particle lid subunit RPN8)
- RPN9 (proteasome regulatory particle lid subunit RPN9)
- RPN11 (proteasome regulatory particle lid subunit RPN11)
- PUP2 (proteasome core particle subunit alpha 5)
- BLM10 (proteasome activator BLM10)
- RPT6 (proteasome regulatory particle base subunit RPT6)
- PUP3 (proteasome core particle subunit beta 3)
- PUP1 (proteasome core particle subunit beta 2)
- RPT4 (proteasome regulatory particle base subunit RPT4)
- RPT1 (proteasome regulatory particle base subunit RPT1)
- RPT2 (proteasome regulatory particle base subunit RPT2)
- RPN3 (proteasome regulatory particle lid subunit RPN3)
- RPN12 (proteasome regulatory particle lid subunit RPN12)
- RPN7 (proteasome regulatory particle lid subunit RPN7)
- PRE6 (proteasome core particle subunit alpha 4)
- PRE1 (proteasome core particle subunit beta 4)
- RPN6 (proteasome regulatory particle lid subunit RPN6)
- RPN1 (proteasome regulatory particle base subunit RPN1)
- PRE8 (proteasome core particle subunit alpha 2)
- RPN10 (proteasome regulatory particle base subunit RPN10)
- RPN2 (proteasome regulatory particle base subunit RPN2)
